retinitis pigmentosa 92
Caenorhabditis elegans, Alliance of Genome Resources disease annotations

A retinitis pigmentosa characterized by relatively mild disease, with onset of night blindness and vision loss in the third to sixth decades of life that has material basis in homozygous mutation in the HKDC1 gene on chromosome 10q22.

Identifier: DOID:0061107
Synonyms: RP92
Parent terms: is a autosomal recessive disease; is a retinitis pigmentosa
Evidence codes: IEA electronic annotation

Associated genes (3):
- hxk-1 (Phosphotransferase): implicated via orthology, IEA based on HKDC1 (Hsa)
- hxk-2 (Phosphotransferase): implicated via orthology, IEA based on HKDC1 (Hsa)
- hxk-3 (Phosphotransferase): implicated via orthology, IEA based on HKDC1 (Hsa)
